KDM5-IN-1
Homo sapiens, Probes & Drugs

Targets (4):
- KDM5C (lysine demethylase 5C): biochemical pActivity 7.18
- KDM5B (lysine demethylase 5B): biochemical pActivity 8.33; cellular pActivity 6.75
- KDM5A (lysine demethylase 5A): biochemical pActivity 7.82; cellular pActivity 7.3
- KDM4C (lysine demethylase 4C): biochemical pActivity 5.72
